Gene list: BIOCARTA_PPARG_PATHWAY
Species: Mus musculus
Database: MSigDB 2026.2.Mm, BioCarta pathways
Description: Role of PPAR-gamma Coactivators in Obesity and Thermogenesis

Members (7):
Crebbp, Ep300, Lpl, Med1, Pparg, Ppargc1a, Rxra
